Gene set: Tetrahexosylceramide (d18:1/12:0)
Species: Homo sapiens
Database: Harmonizome dataset HMDB Metabolites of Enzymes
Link: http://www.hmdb.ca/metabolites/HMDB04958
Set type: metabolite
Association: protein-metabolite associations by manual literature curation
Measurement: association by literature curation

Genes (61):
SMPD4, PIGM, GBA1, KLRB1, CERT1, PIGY, HEXB, CPTP, ACER1, CD1B, PIGW, ENPP7, ASAH2B, ASAH1, CD1C, PIGC, PIGL, PLEKHA8P1, HEXA, PIGZ, CD1E, PLEKHA8, GBGT1, SMPD1, PIGF,
UGCG, ASAH2, PIGV, SMPD3, PIGO, PIGH, PIGS, CD1D, B3GALT5, PIGP, PIGB, GLTPD2, PIGT, GLTP, CD1A, PIGG, CERS5, SMPD2, GBA2, B3GALNT1, PIGX, ABCA7, PIGQ, GALC, NPC2,
LBP, GM2A, PIGK, ACER2, PIGA, PIGN, PIGU, GPAA1, NAGA, CERS1, B3GNT5
